GO term: glycine:proton antiporter activity
Species: Bos taurus
Database: Gene Ontology annotations
Description: Enables the transfer of a solute or solutes from one side of a membrane to the other according to the reaction: glycine(out) + H+(in) = glycine(in) + H+(out).
Identifier: GO:0140799
Parent terms: is a proton transmembrane transporter activity; is a glycine transmembrane transporter activity; is a amino acid:monoatomic cation antiporter activity
Aspect: molecular function
Evidence codes: IEA electronic annotation

Genes annotated directly (1):
- SLC32A1 (solute carrier family 32 member 1): enables, IEA
